Organism: Mus musculus
Source: miEAA, GO Annotations indirect mature

microRNAs (10):
- mmu-miR-17-5p
- mmu-miR-185-5p
- mmu-miR-1943-5p
- mmu-miR-20a-5p
- mmu-miR-31-5p
- mmu-miR-338-3p
- mmu-miR-3473a
- mmu-miR-494-3p
- mmu-miR-758-3p
- mmu-miR-882

microRNA set: positive regulation of urothelial cell proliferation (GO:0050677)
